# cellular pigmentation

Organism: Sus scrofa
Source: Gene Ontology annotations
Aspect: biological process
Evidence codes: IBA biological aspect of ancestor

The deposition or aggregation of coloring matter in a cell.

Genes annotated directly: involved in, IBA (4):
LOC100518801, LOC100626378, LOC110255184, POMC

Further genes annotated to more specific terms (22):
- ANKRD27 (ankyrin repeat domain 27)
- AP3D1 (adaptor related protein complex 3 subunit delta 1)
- RAB17 (RAB17, member RAS oncogene family)
- F1SG22
- BLOC1S4 (biogenesis of lysosomal organelles complex 1 subunit 4)
- A0A286ZZS9
- AP3B1 (adaptor related protein complex 3 subunit beta 1)
- PMEL (premelanosome protein)
- BLOC1S3 (biogenesis of lysosomal organelles complex 1 subunit 3)
- RAB11A (RAB11A, member RAS oncogene family)
- RAB38 (RAB38, member RAS oncogene family)
- AP1G1 (adaptor related protein complex 1 subunit gamma 1)
- TYRP1 (tyrosinase related protein 1)
- APOE (apolipoprotein E)
- HPS1 (HPS1 biogenesis of lysosomal organelles complex 3 subunit 1)
- RAB32 (RAB32, member RAS oncogene family)
- MREG (melanoregulin)
- PIKFYVE (phosphoinositide kinase, FYVE-type zinc finger containing)
- BLOC1S5 (biogenesis of lysosomal organelles complex 1 subunit 5)
- RAB27A (RAB27A, member RAS oncogene family)
- CD63 (CD63 molecule)
- ABCB6 (ATP binding cassette subfamily B member 6)

Identifier: GO:0033059
Parent terms: is a cellular process; is a pigmentation
Child terms with annotated genes: cellular pigment accumulation (8); pigment granule organization (12); pigment granule localization (6)
